abnormally irregular spatial pattern of cranial neural crest
Xenopus laevis, Xenbase phenotype annotations

Abnormal(ly) irregular spatial pattern of cranial neural crest (Temporary definition).

Identifier: XPO:0115484

Genes whose perturbation gives this phenotype (2):
- ets1.L (v-ets avian erythroblastosis virus E26 oncogene homolog 1 L homeolog): morpholino injection PMID:26198637
- ets1.S (v-ets avian erythroblastosis virus E26 oncogene homolog 1 S homeolog): morpholino injection PMID:26198637
